# Translocation Of SLC2A4 (GLUT4) To Plasma Membrane R-HSA-1445148

Organism: Homo sapiens
Source: Enrichr library Reactome 2022
Set type: genes taking part in a curated pathway
Resource: https://reactome.org/download-data

Genes (51):
- AKT1 (AKT serine/threonine kinase 1)
- AKT2 (AKT serine/threonine kinase 2)
- ASPSCR1 (ASPSCR1 tether for SLC2A4, UBX domain containing)
- C2CD5 (C2 calcium dependent domain containing 5)
- CALM1 (calmodulin 1)
- EXOC1 (exocyst complex component 1)
- EXOC2 (exocyst complex component 2)
- EXOC3 (exocyst complex component 3)
- EXOC4 (exocyst complex component 4)
- EXOC5 (exocyst complex component 5)
- EXOC6 (exocyst complex component 6)
- EXOC7 (exocyst complex component 7)
- EXOC8 (exocyst complex component 8)
- KIF3A (kinesin family member 3A)
- KIF3B (kinesin family member 3B)
- KIFAP3 (kinesin associated protein 3)
- LNPEP (leucyl and cystinyl aminopeptidase)
- MYH9 (myosin heavy chain 9)
- MYO1E (myosin IE)
- MYO5A (myosin VA)
- PRKAA2 (protein kinase AMP-activated catalytic subunit alpha 2)
- PRKAB1 (protein kinase AMP-activated non-catalytic subunit beta 1)
- PRKAB2 (protein kinase AMP-activated non-catalytic subunit beta 2)
- PRKAG1 (protein kinase AMP-activated non-catalytic subunit gamma 1)
- PRKAG2 (protein kinase AMP-activated non-catalytic subunit gamma 2)
- PRKAG3 (protein kinase AMP-activated non-catalytic subunit gamma 3)
- RAB10 (RAB10, member RAS oncogene family)
- RAB11A (RAB11A, member RAS oncogene family)
- RAB13 (RAB13, member RAS oncogene family)
- RAB14 (RAB14, member RAS oncogene family)
- RAB4A (RAB4A, member RAS oncogene family)
- RAB8A (RAB8A, member RAS oncogene family)
- RALA (RAS like proto-oncogene A)
- RALGAPA2 (Ral GTPase activating protein catalytic subunit alpha 2)
- RALGAPB (Ral GTPase activating protein non-catalytic subunit beta)
- REXO2 (RNA exonuclease 2)
- RHOQ (ras homolog family member Q)
- RNASE1 (ribonuclease A family member 1, pancreatic)
- SLC2A4 (solute carrier family 2 member 4)
- SNAP23 (synaptosome associated protein 23)
- STX4 (syntaxin 4)
- STXBP3 (syntaxin binding protein 3)
- TBC1D1 (TBC1 domain family member 1)
- TBC1D4 (TBC1 domain family member 4)
- VAMP2 (vesicle associated membrane protein 2)
- YWHAB (tyrosine 3-monooxygenase/tryptophan 5-monooxygenase activation protein beta)
- YWHAE (tyrosine 3-monooxygenase/tryptophan 5-monooxygenase activation protein epsilon)
- YWHAG (tyrosine 3-monooxygenase/tryptophan 5-monooxygenase activation protein gamma)
- YWHAH (tyrosine 3-monooxygenase/tryptophan 5-monooxygenase activation protein eta)
- YWHAQ (tyrosine 3-monooxygenase/tryptophan 5-monooxygenase activation protein theta)
- YWHAZ (tyrosine 3-monooxygenase/tryptophan 5-monooxygenase activation protein zeta)
